# cystathionine

Organism: Homo sapiens
Source: Harmonizome dataset GeneRIF Biological Term Annotations
Set type: biological term
Association: gene-biological term associations from literature-supported statements describing functions of genes
Measurement: association by literature curation

A modified amino acid generated by enzymic means from homocysteine and serine. (Chemical Entities of Biological Interest Ontology, CHEBI_17755)

Genes (17):
SP1, AKT1, CBS, SERPINE1, PRKAG2, F5, RFC1, NFYA, MAPK1, F2, CTH, CLCN1, CBX2, LANCL1, MAPK3, CDKN1A, MTHFR
